Gene list: H3K27me3 megakaryocyte mm9
Species: Mus musculus
Database: Enrichr library ENCODE Histone Modifications 2015
Set type: genes marked by a histone modification in a cell type, from ChIP-seq
Resource: http://genome.ucsc.edu/ENCODE/downloads.html

Genes (2636):
1110028F18Rik 1500009L16Rik 1700001J03Rik 1700001K23Rik 1700001L05Rik 1700012B07Rik 1700013D24Rik 1700016H13Rik 1700020L24Rik 1700020N15Rik 1700026D11Rik 1700026F02Rik 1700030A11Rik 1700030M09Rik 1700031M16Rik 1700034G24Rik 1700041C23Rik 1700042O10Rik 1700063O14Rik 1700094M24Rik 1700109G15Rik 1700113H08Rik 1700120G07Rik 1700121L16Rik 1700125G02Rik
1700128F08Rik 1810019D21Rik 2310030G06Rik 2310069G16Rik 2410018L13Rik 2610016A17Rik 2610316D01Rik 2810025M15Rik 2810032G03Rik 2810429I04Rik 3010001F23Rik 3110082J24Rik 4732490B19Rik 4833412C05Rik 4833422C13Rik 4833427F10Rik 4921509C19Rik 4922502H24Rik 4930425O10Rik 4930431P03Rik 4930433N12Rik 4930441J16Rik 4930443O20Rik 4930444F02Rik 4930444P10Rik
4930447C04Rik 4930453H23Rik 4930455B14Rik 4930483O08Rik 4930488L21Rik 4930522H14Rik 4930525D18Rik 4930527F14Rik 4930539M17Rik 4930554C24Rik 4930556J02Rik 4930558K02Rik 4930563F08Rik 4930568G15Rik 4930570G19Rik 4930579F01Rik 4930599N23Rik 4931408D14Rik 4931419H13Rik 4933406I18Rik 4933416M06Rik 4933417D19Rik 4933417O13Rik 4933432G23Rik 4933439C10Rik
5330413P13Rik Grp 5730405O15Rik 5730460C07Rik 5730522E02Rik 5930438M14Rik 6030498E09Rik 6330410L21Rik 6530411M01Rik 6720468P15Rik 6720483E21Rik 6820408C15Rik 8030443G20Rik 8430437L04Rik 9030404E10Rik 9030612E09Rik 9030624G23Rik 9130230L23Rik 9230112D13Rik 9330111N05Rik 9330158H04Rik 9430060I03Rik 9530059O14Rik 9530080O11Rik A330009N23Rik
A330070K13Rik A630019I02Rik A630075F10Rik A630076J17Rik A730085K08Rik A830018L16Rik A930006I01Rik AA619741 Aadat Aard Abca1 Abca5 Abca8b Abcb1a Abcb1b Abcb4 Abcb7 Abcc8 Abcc9 Abcd3 Abcg1 Abhd15 Abhd17c Abhd5 Abhd6
Ablim1 Abo Acacb Ace2 Acer1 Ccr9 Ackr3 Acot12 Acot4 Acot6 Acp3 Acp5 Acsbg3 Acsf2 Acsl4 Actl10 Actn2 Actr3b Acvr1 Acvr1c Acvr2a Adam2 Adam22 Adamts10 Adamts13
Adamts16 Adamts17 Adamts18 Adamts19 Adamts2 Adamts20 Adamts3 Adamts5 Adamtsl3 Adarb2 Adcy2 Adcy7 Adcy8 Adgra3 Adgrb3 Adgrg1 Adgrg2 Adgrg6 Adgrl3 Adgrl4 Adgrv1 Adh7 Adra1b Adrb2 Aebp1
AF366264 AF529169 Aff2 Agap1 Agbl2 Agpat4 Agrp Agtr1a Agtr1b Ahnak AI317395 AI463170 AI606473 AI854703 Aifm1 AK129341 Ak5 Akain1 Akap12 Akap19 Akap3 Alcam Aldh1a2 Aldh1a3 Alk
Alkal1 Alkal2 Mak Als2cl Altre Alx1 Alx3 Amer1 Amer3 Ammecr1 Amot Amotl2 Ampd3 Amph Amt Amz1 Ang4 Angpt4 Ank Ank1 Ank2 Ankdd1b Ankrd33b Ankrd6 Anks1b
Ano10 Ano4 Ano5 Ano7 Anxa3 Dao Aoc1l2 Aox2 Ap1s2 Ap3b2 Apba2 Apex2 Aplnr Apoa5 Apobec2 Apod Apoh Apol9a App Ar Arfgef3 Arhgap24 Arhgap28 Arhgap4 Arhgap42
Arhgap44 Arhgap8 Arhgef10l Arhgef5 Arhgef9 Arid3c Armcx3 Armh4 Arnt2 Arr3 Arrdc4 Arrdc5 Arsj Art1 Art2a Art3 Arxes1 As3mt Asap2 Asb13 Asb17 Asic2 Astn1 Astn2 Asxl3
Atcayos Atf3 Atf7ip2 Atl1 Atp10a Atp11c Atp1a2 Atp1a4 Atp1b1 Atp2b2 Atp6v0a4 Atp7a Atp8a2 Atrnl1 Auts2 Azgp1 B230206H07Rik B3galt5 B3gnt3 B3gnt5 B3gnt8 B3gnt9 B4galnt4 B930018H19Rik Baalc
Baiap2l1 Baiap2l2 Bambi-ps1 Batf3 Bbs7 BC018473 BC021767 BC023829 BC030476 BC030500 BC048943 BC068157 BC089597 Bcas1os2 Bcat1 Bcl7a Bcl9l Bean1 Begain Bend5 Bend6 Best3 Bex1 Bex2 Bex3
Bex4 Bfsp2 Bhlhb9 Bhlhe22 Bhmt2 Bmerb1 Bmp2 Bmp3 Bmp8a Bmper Bnc2 Boll Bpifb2 Bpifb5 Brcc3 Brinp2 Bsnd Btbd16 Btn1a1 Btnl1 Bvht C130026L21Rik C1ql2 C1s2 C2cd4a
C3 C4bp C4bp-ps1 C9 Ca10 Ca11 Ca3 Ca4 Ca5b Ca6 Ca8 Cabp4 Hpca Cacna1e Cacna2d1 Cacna2d3 Cacnb4 Cacng3 Cacng8 Cadm3 Cadm4 Cadps Cadps2 Calb1 Calb2
Calcb Calcr Cald1 Calhm4 Calhm6 Caly Camk1g Camkk1 Camp Camsap2 Capn6 Card11 Card6 Carinh Carns1 Cartpt Cask Casq1 Catsper1 Cav2 Cav3 Cavin1 Cbln2 Cbln4 Cbr1
Ccdc121 Ccdc125 Ccdc149 Ccdc158 Ccdc3 Ccdc68 Ccdc69 Ccdc74a Ccdc8 Ccdc85a Ccdc89 Ccdc91 Ccer2 Cckar Ccl11 Ccl17 Ccl21a Ccl3 Ccl8 Ccn2 Ccna1 Ccno Ccnyl1 Ccr6 Ccr8
Ccser1 Cct8l1 Cd163 Cd177 Cd2 Cd248 Cd2ap Cd300c Cd300lb Cd300lf Cd34 Cd86 Cd8a Cdc50b Cdcp1 Cdh11 Cdh18 Cdh2 Cdh20 Cdh26 Cdh6 Cdh7 Cdh8 Cdhr1 Cdk14
Cdk20 Cdk6 Cdkl2 Cdkl5 Cdo1 Cdrt4 Ceacam10 Ceacam20 Ceacam9 Cela2a Cenpv Cep170b Cerkl Cers6 Ces2a Ces2g Ces4a Cfap206 Cfap20dc Cfap299 Cfap44 Cfap69 Cfap77 Cfap90 Cfap95
Cfb Cfd Cftr Cgas Cgref1 Chat Chl1 Chmp4c Chn1 Chn1os3 Chn2 Chodl Chp2 Chpf Chrdl1 Chrm2 Chrm3 Chrna7 Chst13 Chst2 Chst7 Chsy3 Cib3 Cidea Cimap1a
CK137956 Ckb Clcf1 Clcn4 Clcnkb Cldn19 Cldn23 Cldn24 Cldn4 Clgn Clic3 Clip1 Clock Clpsl2 Clstn2 Clvs1 Clvs2 Cmklr2 CML3 Cmtm2a Cmtm4 Cngb1 Cnksr2 Cnmd Cnn1
Cnn3 Cnrip1 Cntn1 Cntn4 Cntnap2 Cobl Col11a1 Col12a1 Col14a1 Col17a1 Col19a1 Col1a2 Col24a1 Col25a1 Col4a3 Col4a4 Col4a5 Col4a6 Col5a2 Col8a1 Colec12 Colq Comp Cop1 Cox4i2
Cox6b2 Cox7b Coxfa4l3 Cpe Cpeb3 Cpn2 Cpne8 Cpxm2 Creb3l3 Crh Crim1 Cripto Crx Crygb Crym Csdc2 Csf3 Csgalnact1 Csmd1 Cstl1 Ctag2l1 Cth Cthrc1 Ctnna2 Ctnnd2
Ctps2 Ctrcos Ctsll3 Ctss Ctxn2 Ctxn3 Cutal Cuzd1 Cxcl17 Cxcl2 Cyb5r2 Cybrd1 Cyp27a1 Cyp2d13 Cyp2d37-ps Cyp2e1 Cyp2r1 Cyp2u1 Cyp4f15 Cyp4f37 Cyp4f39 Cyp4f40 Cyp7b1 Cypt3 Cyria
Cyrib D030018L15Rik D130043K22Rik D430019H16Rik D430041D05Rik D630039A03Rik D6Ertd527e D730050B12Rik D830013O20Rik D930048N14Rik Daam2 Dab1 Dach2 Dact1 Dapk1 Dapl1 DBC1 Dbx1 Dcaf12l1 Dcaf12l2 Dcbld1 Dclk1 Dclk3 Dcpp2 Dcun1d4
Ddah1 Cr2 Defb22 Defb26 Defb28 Defb29 Dema1 Dennd11 Dennd3 Dennd5b Dgkb Dgkk Dhdh Dhh Dhrs2 Hrh2 Diaph2 Dip2b Dip2c Dipk1b Diras1 Dkc1 Dkk1 Dkk2 Dlc1
Dlg2 Dlg5 Dll1 Dlx1as Dlx6os2 Dmbt1 Dmc1 Dmgdh Dmrt3 Dmrta1 Dnaaf4 Dnah11 Dnah6 Dnah7a Dnah7b Dnah9 Dnajb13 Dnase1l1 Dnase1l3 Dnm3 Dntt Doc2g Dock10 Dock7 Dok5
Dok6 Dpep1 Dpep2 Dpp10 Dpp4 Dpp6 Dpt Dpy19l2 Dpyd Dpys Drp2 Dram1 Drc1 Drd2 Dsc2 Dscaml1 Dse Dsg2 Dst Dusp22 Dusp26 Dusp5 Dydc1 Dync1i1 E130201H02Rik
E230025N22Rik E330034G19Rik Ear6 Ear7 Ebf2 Ecrg4 Eda Eda2r Edar Edaradd Edil3 Edn3 Ednra Ednrb Efcab10 Efemp1 Efemp2 Efhb Efhc2 Efna5 Egfbp2 Egfem1 Egfl6 Egflam Egfr
Egln1 Eif4e3 Eif5 Eif5a2 Elapor1 Elapor2 Elavl2 Elavl4 Ell3 Elmo1 Elmod1 Elobl Elovl2 Emb Emilin2 Eml1 Eml5 Emp2 Emx2 Emx2os Eno4 Enox1 Enpp2 Entpd3 Entrep2
Epas1 Epb41l3 Epha3 Epha4 Epha5 Epha6 Ephx1 Eps8l1 Eras Erc2 Ereg Esam Esm1 Etd Ethe1 Etnppl Etv1 Evc Evpl Ext1 Eya1 Eya4 Faah Fabp1 Fam110c
Fam131c Fam135a Fam135b Fam13a Fam13c Fam149a Fam151a Fam162b Fam167b Fam171a1 Fam171b Fam174b Fam181b Fam184a Fam184b Fam199x Fam219a Fancb Fat4 Faxc Fbll1 Fbln1 Fbln7 Fbn2 Fbp1
Fbxl3 Fbxl7 Fbxo15 Fbxo16 Fbxo17 Fbxo32 Fbxw13 Fcgbp Fcgr4 Fcgrt Fcna Fcrl5 Fcrl6 Fcrl1 Fdx1 Fem1al Ferd3l Fermt1 Fermt2 Fezf1 Ffar3 Fga Fgf10 Fgf12 Fgf14
Fgf2 Fgf20 Fgf5 Fgf7 Fgf9 Fhit Fhl2 Fhod3 Fibin Fign Filip1 Fkbp10 Fkbp9 Flywch2 Fmn1 Fmnl1 Fmnl2 Fmr1 Fmr1os Fn1 Fndc10 Fndc3b Fndc3c1 Fndc8 Fosl1
Foxc1 Foxi2 Foxj1 Foxl3 Foxp2 Foxr2 Fras1 Frem1 Frmd3 Frmd4a Frmpd1os Frzb Fscn2 Fsd1l Fsip1 Fsip2l Fstl1 Fut2 Fut7 Fut9 Fyb2 Fzd1 Fzd6 Fzd8 G0s2
G6pdx Gab1 Gab3 Gabra1 Gabra2 Gabra3 Gabra4 Gabra5 Gabrb1 Gabrb2 Gabrb3 Gabre Gabrg1 Gabrg3 Gabrp Gabrq Gad2 Gal3st2b Galnt12 Galnt13 Galnt17 Galnt18 Galnt3 Galnt5 Galntl6
Galp Garem1 Gas7 Gata5os Gbx1 Gcgr Gdf10 Gdf11 Gdnf Gfra3 Ggact Ggct Ggt6 Gh Ghr Ghrh Ghrhr Ghsr Gimap7 Gipc2 Gipc3 Gk Glb1l2 Gldc Gli1
Glis3 Glp1r Glra1 Glra4 Glrb Gls2 Glt1d1 Gm10033 Gm10364 Gm10406 Gm10409 Gm10510 Gm10512 Gm10532 Gm10549 Gm10578 Gm10640 Gm10649 Gm10787 Gm10789 Gm10857 Gm11240 Gm11548 Gm11837 Gm11981
Gm11992 Gm13271 Gm13279 Gm13285 Gm13287 Gm13289 Gm13580 Gm13629 Gm14137 Gm14634 Gm14718 Gm15080 Gm15097 Gm15107 Gm15127 Gm15455 Gm1587 Gm15997 Gm16897 Gm19689 Gm2027 Gm20556 Gm2061 Gm20744 Gm20759
Gm21586 Gm21953 Gm2762 Gm2837 Gm2897 Gm2a Gm3020 Gm3500 Gm3558 Gm3696 Gm41 Gm4349 Gm5 Gm5071 Gm5082 Gm5086 Gm5087 Gm5126 Gm5142 Gm5148 Gm5414 Gm5477 Gm5779 Gm614 Gm6150
Gm6682 Gm6938 Gm7244 Gm7444 Gm8234 Gm8363 Gm8580 Gm8615 Gm9767 Gm9962 Gna14 Gnai1 Gnal Gnas Gnat2 Gne Gnmt Golm2 Got1l1 Gpat3 Gpc2 Gpc3 Gpc4 Gpc5 Gpc6
Gpm6a Gpr119 Gpr137b-ps Gpr137c Gpr139 Gpr15 Gpr152 Gpr156 Gpr158 Gpr165 Gpr17 Gpr37 Gpr39 Gpr6 Gpr75 Gprasp2 Gprc5a Gprc5c Gprin3 Gpt2 Gpx7 Grb14 Greb1l Grem1 Grem2
Grhl1 Gria1 Gria2 Gria3 Gria4 Grid1 Grid2 Grifin Grik1 Grik2 Grin2b Grin3a Grin3b Grm1 Grm3 Grm5 Grm6 Grm7 Grm8 Grpr Grxcr1 Gsdma2 Gsdmc Gsdmc3 Gsdmcl-ps
Gsdme Gstt1 Guca2a Guca2b Gucy1a2 Gucy2f Gulp1 Gxylt2 Gzmf H2-DMb1 H2-Ea H2-Eb2 H2-M10.6 H2-Q6 H2-Q8 H2-T13 H2ac1 H2al1h H2al1i H2al1k H2al3 H2bc1 H2bc27 H2bl1 H60b
Haao Hamp Hapln1 Has1 Has2 Hba-a1 Hbegf Hc Hcar2 Hck Hcn1 Hcrtr2 Hdgfl3 Hectd2 Hecw1 Hepacam Heph Herc3 Hes7 Hesx1 Hey1 Hhip Hif3a Hjv Hk1
Hmcn1 Hmga2 Hmgb1-rs17 Hmx3 Hnf4g Hook1 Hpd Hpgd Hpn Hrc Hs3st3a1 Hs3st4 Hs3st5 Hs6st3 Hsd17b1 Hsd17b10 Hsd17b13 Hsd17b2 Hspa12b Hspb8 Htr1b Htr1d Htr1f Htr2c Htr3b
Htr7 Htra4 Huwe1 Hydin Ica1 Ica1l Id4 Idi2 Ifitm7 Ifna11 Ifna12 Ifna14 Ifna15 Ifna2 Ifna4 Ifna5 Ifna7 Ifna9 Igbp1 Igfbp2 Igfbp3 Igfbp6 Igsf10 Igsf11 Igsf5
Ikbke Il10 Il12b Il13ra1 Il17rc Il19 Il1r2 Il1rapl1 Il1rapl2 Il21 Il22 Il5 Il7 Inhba Insm1 Insyn2a Ints6l Iqcf4 Irf6 Irs3 Ism1 Itgam Itgax Itgb1bp2 Itgb8
Jam2 Jam3 Jkamp Jmjd1c Jph1 Kalrn Kank4 Kantr Kat6b Kcna4 Kcnab1 Kcnc2 Kcnd2 Kcnd3 Kcnd3os Kcne1 Kcnf1 Kcnh2 Kcnh7 Kcnh8 Kcnj1 Kcnj3 Kcnj5 Kcnj6 Kcnk18
Kcnk2 Kcnk9 Kcnma1 Kcnmb2 Kcnmb4 Kcnn2 Kcnq5 Kcns1 Kcns2 Kcns3 Kcnt2 Kcnv1 Kcnv2 Kctd1 Kctd16 Kctd17 Kctd8 Kdm7a Kdr Khdrbs2 Khdrbs3 Kif1a Kif21a Kif5c Kif6
Kis2 Kl Klc2 Klf1 Klf4 Klhdc7a Klhdc8a Klhl1 Klhl13 Klhl14 Klhl17 Klhl29 Klhl31 Klhl32 Klhl33 Klhl34 Klk10 Klk13 Klk14 Klk15 Klk1b22 Klk1b26 Klk1b9 Klk8 Klk9
Krt12 Krt14 Krt15 Krt18 Krt23 Krt25 Krt27 Krt81 Krt9 Krtap12-23 Krtap16-1 Krtap17-1 Krtap2-22 Krtap4-13 Krtap4-20 Krtap4-21 Krtap4-22 Krtap4-25 Krtap4-26 Krtap4-8 Krtap4-9 Krtap5-2 Krtap9-21 Krtap9-22 Krtdap
Kyat3 L1td1 L3hypdh L3mbtl4 Lactbl1 Lage3 Lama3 Lama4 Large1 Larp6 Lbhd2 Lck Lcn2 Lcn4 Ldc1 Ldhb Ldoc1 Lepr Lgals1 Lgals12 Lgals3 Lgals6 Lgi1 Lgi2 Lgr5
LHFP Lhfpl1 Lhfpl2 Lhfpl3 Lhx8 Lilra5 Limch1 Lin7a Lingo2 Lix1l Lmcd1 Lmntd1 Lmo1 Lmo7 LOC100861615 LOC666331 Lox Lpar4 Lpcat2 Lpcat2b Lpgat1 Lpin3 Lpl Lrat Lratd2
Lrch2 Lrrn4 Lrfn2 Lrfn5 Lrig3 Lrp2 Lrrc1 Lrrc10 Lrrc17 Lrrc20 Lrrc37 Lrrc38 Lrrc4c Lrrc73 Lrrc8e Lrrfip1 Lrrn1 Lrrtm1 Lsamp Ltb4r2 Ltc4s Lurap1l Luzp2 Lvrn Ly6a
Ly6e Ly6f Ly6g5c Ly6h Ly6i Ly6k Ly6m Ly75 Ly86 Lypd6 Lypd6b Lysmd2 Lyz3 M1ap Mab21l1 Mab21l2 Mab21l3 Macf1 Mafb Magea3 Magi1 Magi2 Magt1 Mal2 Malt1
Man2a1 Maneal Mansc1 Maoa Maob Map10 Map2 Map3k15 Map3k7cl Gck Map4k3 Map4k4 Map4k5 Map7 Map7d3 Mapk4 Mapk8 Marchf11 Marchf4 Marchf5 Marcks Marveld1 Matn1 Matn2 Mb21d2
Mbl2 Mblac1 Mbnl3 Mboat1 Mboat2 Mc3r Mc4r Mcam Mcc Mcoln2 Mcpt-ps1 Mcpt8 Mctp2 Mdfic Mdga2 Me3 Mecp2 Med14 Medag Meg3 Megf9 Mei4 Meox2 Mest Met
Metrnl Mettl24 Mfap4 Mfhas1 Mgarp Mgat3 Mgp Mid2 Mindy4 Mip Mir100hg Mir1188 Mir124a-1hg Mir125b-1 Mir126a Mir127 Mir137 Mir148a Mir187 Mir188 Mir1903 Mir1904 Mir1907 Mir190a MIR1940
Mir1948 Mir1969 Mir2137 Mir26b Mir291b Mir292 Mir293 Mir3102 Mir3109 Mir3110 Mir341 Mir3471-1 Mir34a Mir351 Mir3572 Mir501 Mir5112 Mir5126 Mir540 Mir665 Mir711 Mir770 Mir9-2hg Mir92b Mirt1
Misfa Misp Mkrn2os Mkx Mlf1 Mllt6 Mmel1 Mmgt1 Mme Mmp14 Mmp16 Mmp17 Mmp2 Mmp21 Mmp23 Mmp20 Mmp25 Mmp7 Mob3b Mogat1 Mospd2 Mospd4 Mpdz Pfn2 Mpv17l Mpzl1
Mrap Mrap2 Mreg Mrgpre Mro Ms4a20 Msc Msgn1 Msra Msrb3 Msx2 Mt2 Mtarc1 Mtcp1 Mtmr11 Mtmr7 Mtnr1b Mtus1 Muc6 Mx1 Myadm Myb Myh11 Myh14 Myl9
Mylk2 Mylk4 Myo16 Myo3a Myo5b Myo7b Myoc Myocd Myocos Myoz3 Myrip N4bp3 Nalcn Nalf1 Nanos1 Nap1l2 Nap1l3 Nap1l5 Napb Napsa Nat8 Nat8f7 Nav1 Nbea Ncam2
Nckap5 Ndn Ndp Nebl Necab1 Nectin1 Nectin3 Nefh Nefl Nefm Negr1 Nell1 Nell2 Neo1 Neto1 Neurl1b Nexn Nfib Nfyc Ngf Nhsl1 Niban1 Nid1 Nipal2 Nipsnap3a
Nkain2 Nkx2-4 Nkx2-9 Nlgn1 Nlgn2 Nlrp5-ps Nmbr Nme4 Nme5 Nme8 Nmu Nnat Nnmt Nog Arc Nostrin Nova1 Nox1 Npbwr1 Npffr1 Npffr2 Nphs1 Npm2 Nppb Npsr1
Nptx2 Npy Npy1r Npy2r Npy4r Npy5r Nr0b1 Nrep Nrg1 Nrg3 Nsun7 Ntf5 Ntm Ntn1 Ntn3 Ntng1 Ntrk2 Ntrk3 Ntsr2 Nuak1 Nudt10 Nuggc Nup62cl Nwd2 Nxf2
Nxnl1 Nxph2 Nyx Obp2b Ocln Ocm Ofd1 Olfr257 Olig2 Omp Omt2a Opn1mw Oprm1 Or10aa1 Or10ad1b Or10ad1c Or10ak11 Or10ak12 Or10ak13 Or10ak14 Or10ak7 Or10ak9 Or10c1 Or10g3 Or10g3b
Or10h1 Or10h1b Or10h28 Or10h5 Or10k2 Or10p22 Or10q3 Or10v1 Or10v5 Or10v9 Or11l3 Or11n2 Or12j2 Or13a1 Or13a17 Or13a25 Or13a26 Or13c7c Or13c7d Or13j1 Or13p10 Or13p4 Or13p5 Or1ab2 Or1f12
Or2ak4 Or2ak5 Or2ak6 Or2b2 Or2b2b Or2bd2 Or2h1 Or2h2 Or2i1 Or2o1 Or2r11 Or2t29 Or2t43 Or2t44 Or2t45 Or2t48 Or2y12 Or2y13 Or2y14 Or2y16 Or2y1c Or2y6 Or2z8 Or51d1 Or51e1
Or51q1 Or52b3 Or55b10 Or5af2 Or5bh3 Or5c1 Or6b13 Or6d14 Or6d15 Or6e1 Or6k2 Or7c19 Or8a1b Or8s10 Or8s16 Or8s2 Or9a4 Or9e1 Or9s13 Or9s15 Or9s23 Osbpl6 Osm Otp Otud6a
Otud7a Oxct2a Oxr1 P2rx2 P3h4 P4htm Pabir3 Pabpc5 Pacsin1 Pafah1b3 Pak3 Pak5 Pakap Palmd Paqr4 Paqr8 Pard3 Parp12 Parp8 Parva Parvb Patj Pawr Pax7 Pbx4
Pcbd1 Pcdh10 Pcdh18 Pcdh8 Pcdh9 Pcdha10 Pcdha12 Pcdha2 Pcdhac1 Pcdhac2 Pcdhb1 Pcdhga1 Pcdhga4 Pcdhga6 Pcdhga9 Pcdhgb1 Pcgf2 Pck1 Pclo Pcolce2 Pcsk1 Pcsk2 Pcsk2os1 Pcsk5 Pde11a
Pde1a Pde1b Pde1c Pde3b Pde4a Pde4dip Pde7a Pde8b Pdgfc Pdgfd Pdk3 Pdk4 Pdlim3 Pdpn Pdpr Pdyn Pdzd2 Pdzd4 Pdzrn3 Pdzrn4 Peg3 Peli2 Peli3 Pemt Penk
Perm1 Perp Pex5l Pgcka1 Pglyrp1 Pgpep1l Pgr15l Phgdh Phka1 Phlda3 Phldb1 Phldb2 Phox2a Phox2b Phyhipl Pianp Pid1 Piezo2 Pik3ap1 Pik3c2b Pin4 Pir Pitx1 Piwil2 Pja1
Pkhd1l1 Pkia Pkib Pla2g3 Pla2g4e Pla2g7 Pla2r1 Plaat1 Plac9 Plagl1 Plbd1 Plcb1 Plcl1 Plcxd1 Plcxd3 Pld1 Pld5 Pld6 Plekha5 Plekhg1 Plpp1 Plpp2 Plpp4 Plppr1 Plppr4
Plppr5 Pltp Plvap Ccn3 Pmaip1 Pogk Pola1 Rbp4 Popdc1 Popdc3 Pou3f2 Pou3f4 Pou5f1 Ppargc1b Ppfia2 Ppm1h Ppm1n Ppp1r14c Ppp1r2-ps3 Ppp1r26 Ppp1r36 Ppp1r3e Ppp1r3g Ppp2r5a Ppp3cc
Prdm14 Prdm2 Prdm5 Prelid3a Prex2 Prf1 Prickle2 Prima1 Prkaa2 Prkar2a Prkcb Prkd1 Prkd3 Prkg2 Prkx Prlhr Prlr Prmt8 Prok2 Prokr2 Prom1 Proz Prps1 Prr15l Prr16
Prr23a1 Prr23a3 Prr29 Prrg1 Prrg3 Prrt1 Prrt3 Prss12 Prss21 Prss23 Prss27 Prss33 Prss34 Prss35 Prss39 Prss42 Prss8 Prtg Psat1 Psg17 Psg22 Pstpip2 Ptafr Ptch2 Ptchd1
Ptchd3 Ptchd4 Ptcra Pten Ptgdr Ptgdr2 Ptgfr Pth2r Ptk7 Ptpn13 Ptpn14 Ptpn9 Ptprb Ptprd Ptprg Ptprk Ptprm Ptpro Ptprr Ptprz1 Ptx3 Purg Pxdn Pygo1 Qng1
Qprt Qrfpr Qrfprl R3hdml Rab15 Rab17 Rab20 Rab33a Rab39a Rab39b Rab4a Rab7b Rab9b Rac3 Rad51ap2 Raet1b Raet1c Raet1d Rag1 Ralyl Ranbp17 Rap1gap Raph1 Rapsn Rarres1
Rasef Rasgrf2 Rasgrp1 Rasgrp2 Rasgrp3 Rasl10a Rasl12 Rassf6 Raver2 Rbbp8 Rbbp8nl Rbfox1 Rbm20 Rbm24 Rbm44 Rbm46 Rbm46os Rbms1 Rbmxl2 Rbpms Rcn1 Rcbtb1 Rd3 Rdh1 Rdh16
Rdh9 Rec114 Rec8 Reg4 Reln Reps2 Retn Rflnb Rfpl4 Rftn2 Rfx6 Rgs17 Rgs19 Rgs4 Rgs6 Rgs7 Rhd Rhobtb3 Rhov Rhox13 Rhox3g Rhox4c Rhox6 Rhox8 Ribc1
Ribc2 Ric3 Rims1 Rims2 Ripk3 Ripply3 Rln1 Rln3 Rnd1 Rnf144a Rnf144b Rnf152 Rnf217 Rnf223 Rnf224 Rnf32 Rnf7 Rnpep Robo1 Robo2 Ror2 Ror1 Rora Rp2 Rpl10 Rpl36a Rpl3l
Rps23rg1 Rps4l Rps4x Rps6ka1 Rps6ka3 Rps6kl1 Rrad Rragb Rrs1 Rsph1 Rsph4a Rspo2 Rtl8b Rtl8c Rtp3 Rundc3b Rusc1 Rxfp3 Rxrg Ryr2 S100a16 S100a4 S100a8 S100b S1pr5
Sacs Samd12 Sash1 Saxo1 Saxo5 Saysd1 Sds Sbpl Sbspon Scamp5 Scara3 Scg3 Scgb1a1 Scgb3a1 Scgn Scimp Scml2 Scn1a Scn1b Scn9a Scnn1b Scnn1g Scpep1os Sdc2 Sdk1
Sdk2 Sdr16c5 Sec14l2 Selplg Sema3c Sema3d Sema3e Sema4g Sema6a Septin12 Serpina3f Serpina3g Serpina3k Serpinb1b Serpinb1c Serpinb6c Serpinb9c Sertad4b Sertm1 Sesn3 Sestd1 Sez6l Aig1 Sfmbt1 Sfmbt2 Sfrp1
Sfrp4 Sgcd Sgcz Sgip1 Sgk1 Sgk3 Sgo2b Sgpl1 Sgpp2 Sh2d1a Sh2d1b2 Sh2d4a Sh3gl2 Sh3gl3 Sh3pxd2b Sh3rf2 Sh3rf3 Shbg Shc3 Shc4 Shisa2 Shisa5 Shisa6 Shisal2b Shroom2
Shroom4 Sidt1 Siglech Sipa1l2 Six2 Six4 Skor1 Slain1 Slc10a1 Slc10a6 Slc12a2 Slc12a8 Slc16a12 Slc16a2 Slc17a8 Slc18b1 Slc19a3 Slc1a3 Slc1a6 Slc22a1 Slc22a2 Slc22a21 Slc22a3 Slc22a6 Slc23a2
Slc23a3 Slc24a2 Slc25a21 Slc25a23 Slc25a27 Slc25a43 Slc25a54 Slc26a3 Slc26a5 Slc27a3 Slc27a5 Slc27a6 Slc2a12 Slc2a2 Slc30a4 Slc34a2 Slc35f1 Slc35f4 Slc35g1 Slc36a3 Slc36a4 Slc38a11 Slc40a1 Slc41a2 Slc44a3
Slc46a2 Slc47a2 Slc49a4 Slc4a10 Slc51b Slc5a8 Slc6a11 Slc6a15 Slc6a2 Slc6a5 Slc7a14 Slc7a2 Slc9a6 Slc9a7 Slc9b2 Slco4c1 Slco5a1 Slit3 Slitrk3 Slitrk4 Slpi Smad1 Smarca1 Smarca5 Smc1a
Smc1b Smco3 Smim17 Smim43 Smim48 Smoc2 Smo Smpx Smtnl1 Snai2 Snap25 Snap91 Snca Sncaip Snhg11 Snora47 Sntg1 Sntg2 Snx31 Soat1 Sobp Sorcs1 Sorcs3 Sorl1 Sowahb
Sowahd Sox18 Sox5 Sox9 Sp7 Sp9 Spaca3 Spaca7 Spaca7b Spag6 Spata13 Spata2l Spatc1 Spats1 Spats2l Spin2c Spink2 Spint4 Spire2 Spmap2l Spock1 Spock3 Spon1 Sprn Spsb4
Sptb Sptssb Spx Spz1 Srd5a2 Srgap1 Srrm4 Ssc4d Sspn St6gal2 St6galnac5 St8sia4 Stab2 Stac Stag3 Stbd1 Steap1 Steap2 Steap4 Stk32a Stk32b Stk33 Stk39 Stmn2 Stmnd1
Stoml3 Stox1 Stxbp5l Styk1 Styxl2 Sulf1 Sult6b1 Sun3 Svs6 Syap1 Sybu Syce3 Syde1 Syn3 Syna Syndig1 Synpo Synpr Syp Syt1 Syt10 Syt14 Syt15 Syt4 Syt9
Sytl4 Tac1 Tacc2 Tacr1 Tacr3 Taf1 Tafa4 Tagln Tal2 Tamalin Tas2r137 TAZ Tbc1d12 Tbc1d14 Tbc1d30 Tbc1d4 Tbc1d8b Tbc1d9 Tbl1x Tbx10 Tbx20 Tbx22 Tc2n Tcaf1 Tcaim
Tceal6 Tcf7l1 Tchhl1 Tcim Tcl1b5 Tcp10b Tcp11 Tdrd6 Tdrkh Tead4 Teddm1b Teddm2 Tef Tekt3 Tekt5 Tektl1 Tes Tex35 Tex53 Tfcp2l1 Tff1 Tff2 Tfpi2 Tg Tgfb2
Tgfbi Tgfbr2 Tgm5 Tgm6 Thbs2 Them7 Thnsl2 Thoc2 Thrsp Thsd4 Thsd7a Thsd7b Thy1 Tiam1 Ticam2 Tjp2 Tktl1 Tlcd3a Tll1 Tm4sf5 Tm6sf1 Tmeff2 Tmem108 Tmem117 Tmem132b
Tmem132c Tmem132d Tmem132e Tmem145 Tmem150b Tmem150c Tmem163 Tmem174 Tmem181c-ps Tmem184c Tmem196 Tmem198 Tmem215 Tmem221 Tmem229a Tmem255a Tmem26 Tmem45b Tmem47 Tmem63c Tmem72 Tmie Tmod2 Tmprss3 Tmsb15b1
Tmsb15b2 Tmsb15l Tmsb4x Tnc Tnfaip8l3 Tnfrsf11a Tnfsf11 Tnfsf13 Tnfsf13b Tnfsf8 Tnk1 Tnnc2 Tnni3 Tns3 Tnxb Top1mt Tox3 Tpd52 Tpd52l1 Tpm3 Tppp3 Traf4 Tram1l1 Trappc2 Trhde
Trhr2 Trim14 Trim15 Trim17 Trim2 Trim40 Trim47 Trim66 Triobp Trmt2b Trnp1 Trp53tg5 Trpa1 Trpc1 Trpc3 Trpc4 Trpc5 Trpd52l3 Trpm3 Trpm6 Trps1 Tsc22d3 Tshz2 Tslp Tspan2
Tspan2os Tspan5 Tspan7 Tspan9 Tspo2 Tspyl2 Tspyl5 Tsr2 Tssk4 Tssk5 Ttc12 Ttc24 Ttc28 Ttc34 Ttl Ttll11 Ttll7 Ttpa Tubal3 Tuft1 Tunar Txndc16 Txndc2 Txnrd1 Uap1l1
Ubd Ube2a Ube2e2 Ube2q2l Ubl4a Uchl1 Ucp1 Ucp3 Uggt2 Ugt1a10 Ugt1a6a Ugt1a6b Ugt8a Unc5c Unc5cl Unc5d Unc79 Unc80 Uox Upk1a Upk3bl Uprt Usp29 Usp53 Usp9x
Vangl2 Vat1l Vav2 Vegfc Vgll1 Vgll3 Vpreb1b Vsig1 Vsnl1 Vstm2b Vsx1 Vtcn1 Vwc2 Wasf3 Wdr17 Wdr35 Wdr44 Wdr72 Wfdc10 Wfdc21 Wfs1 Whrn Wnk2 Wnt2 Wnt4
Wtip Wwc1 Wwtr1 Xkr4 Xkr6 Xlr4b Xylt1 Yes1 Yipf6 Zar1l Zbed3 Zbtb10 Zbtb8a Zc2hc1c Zc3h12b Zc3hav1l Zcchc12 Zcchc18 Zcchc3 Zdhhc15 Zdhhc2 Zdhhc22 Zfp133-ps Zfp2 Zfp202
Zfp286 Zfp354a Zfp365 Zfp366 Zfp37 Zfp385b Zfp385c Zfp454 Zfp462 Zfp488 Zfp572 Zfp575 Zfp612 Zfp629 Zfp641 Zfp647 Zfp652 Zfp658 Zfp709 Zfp711 Zfp804a Zfp804b Zfp811 Zfp872 Zfp974
Zfpm2 Zic5 Zkscan17 Zkscan2 Zmat4 Zp2 Zrsr2
